Phenotype: prenatal growth retardation
Species: Mus musculus
Database: Mouse Genome Informatics, Mammalian Phenotype annotations of single-gene genotypes
Description: slow or limited development during the prenatal period
Identifier: MP:0010865
Synonyms: intrauterine growth restriction
Parent terms: is a abnormal prenatal growth/weight/body size
Child terms with annotated genes: embryonic growth retardation (756); fetal growth retardation (116)
Further genes annotated only to more specific terms: 841

Genes whose perturbation gives this phenotype (23):
- Atg101 (autophagy related 101): Atg101<em1Nmz>/Atg101<em1Nmz> PMID:33296658
- Atg13 (autophagy related 13): Atg13<em1Nmz>/Atg13<em1Nmz> PMID:26644405; Atg13<Gt(DD0507)Wtsi>/Atg13<Gt(DD0507)Wtsi> PMID:26644405
- Btbd7 (BTB domain containing 7): Btbd7<tm1.1Kmy>/Btbd7<tm1.1Kmy> PMID:28506999
- Cc2d2a (coiled-coil and C2 domain containing 2A): Cc2d2a<b2b1035Clo>/Cc2d2a<b2b1035Clo>
- Ccdc8 (coiled-coil domain containing 8): Ccdc8<tm1.2Yxi>/Ccdc8<tm1.2Yxi> PMID:31343991
- Cpap (centrosome assembly and centriole elongation protein): Cpap<tm1a(EUCOMM)Wtsi>/Cpap<tm1a(EUCOMM)Wtsi> PMID:23166506
- Cwc27 (CWC27 spliceosome-associated protein): Cwc27<tm1Lex>/Cwc27<tm1Lex>
- Cxcl16 (C-X-C motif chemokine ligand 16): b2b498Clo/b2b498Clo
- Ehmt1 (euchromatic histone methyltransferase 1): Ehmt1<tm1Bzhu>/Ehmt1<tm1Bzhu> PMID:25637356
- Emb (embigin): Emb<tm1Heij>/Emb<tm1Heij> PMID:38318368
- Fkbp10 (FK506 binding protein 10): Fkbp10<tm2a(EUCOMM)Wtsi>/Fkbp10<tm2a(EUCOMM)Wtsi> PMID:24777781
- Fubp1 (far upstream element (FUSE) binding protein 1): Fubp1<tm1.1Dlev>/Fubp1<tm1.1Dlev> PMID:26774856
- Ift140 (intraflagellar transport 140): Ift140<cauli>/Ift140<cauli> PMID:24009529
- Igf1r (insulin-like growth factor I receptor): Igf1r<tm2.1Arge>/Igf1r<tm2.1Arge> PMID:22159122
- Igf2 (insulin-like growth factor 2): Igf2<tm4Wrk>/Igf2<+>
- Mad2l2 (MAD2 mitotic arrest deficient-like 2): Mad2l2<repro22>/Mad2l2<repro22> PMID:24356953
- Oga (O-GlcNAcase): Oga<Gt(YTC085)Byg>/Oga<Gt(YTC085)Byg> PMID:22314054
- Pcnt (pericentrin (kendrin)): Pcnt<Gt(RRU388)Byg>/Pcnt<Gt(RRU388)Byg> PMID:25220058
- Pole4 (polymerase (DNA-directed), epsilon 4 (p12 subunit)): Pole4<tm1(KOMP)Vlcg>/Pole4<tm1(KOMP)Vlcg> PMID:29754823
- Tcf20 (transcription factor 20): Tcf20<em1Jwji>/Tcf20<em1Jwji> PMID:32510763
- Tcof1 (treacle ribosome biogenesis factor 1): Tcof1<tm1Mjd>/Tcof1<+> PMID:15042714
- Tmem216 (transmembrane protein 216): Tmem216<em1Cya>/Tmem216<em1Cya> PMID:38261656
- Usp22 (ubiquitin specific peptidase 22): Usp22<Gt(XP0208)Wtsi>/Usp22<Gt(XP0208)Wtsi> PMID:30718289
